Gene list: GOBP_POSITIVE_REGULATION_OF_T_CELL_CYTOKINE_PRODUCTION
Species: Mus musculus
Database: MSigDB 2026.2.Mm, GO biological process
Description: positive regulation of T cell cytokine production
Exact source: GO:0002726

Members (32):
- Traf6 (TNF receptor-associated factor 6)
- Cd7 (CD7 antigen)
- Arid5a (AT-rich interaction domain 5A)
- Cd81 (CD81 antigen)
- Fzd5 (frizzled class receptor 5)
- Slamf1 (signaling lymphocytic activation molecule family member 1)
- Tnfsf4 (tumor necrosis factor (ligand) superfamily, member 4)
- Cd55b (CD55 molecule, decay accelerating factor for complement B)
- Il18 (interleukin 18)
- Nmur1 (neuromedin U receptor 1)
- Ifng (interferon gamma)
- Tbx21 (T-box 21)
- Map3k7 (mitogen-activated protein kinase kinase kinase 7)
- Dennd1b (DENN domain containing 1B)
- Il18r1 (interleukin 18 receptor 1)
- Il1r1 (interleukin 1 receptor, type I)
- Cd55 (CD55 molecule, decay accelerating factor for complement)
- Il6 (interleukin 6)
- B2m (beta-2 microglobulin)
- Traf2 (TNF receptor-associated factor 2)
- Gata3 (GATA binding protein 3)
- Nmu (neuromedin U)
- Xcl1 (chemokine (C motif) ligand 1)
- Nlrp3 (NLR family, pyrin domain containing 3)
- Il1b (interleukin 1 beta)
- Rsad2 (radical S-adenosyl methionine domain containing 2)
- Il4 (interleukin 4)
- Sectm1a (secreted and transmembrane 1A)
- Sash3 (SAM and SH3 domain containing 3)
- Prkcz (protein kinase C, zeta)
- Malt1 (MALT1 paracaspase)
- Sectm1b (secreted and transmembrane 1B)
